Organism: Rattus norvegicus
Source: Rat Genome Database Pathway Ontology annotations
Evidence codes: ISO sequence orthology

Genes annotated directly (37):
- Cavin1 (caveolae associated protein 1): ISO PMID:23092677
- Cdc73 (cell division cycle 73): ISO PMID:20060942
- Crebbp (CREB binding lysine acetyltransferase): ISO PMID:24022641
- Ctr9 (CTR9 component of Paf1/RNA polymerase II complex): ISO PMID:20060942
- Leo1 (LEO1 component of Paf1/RNA polymerase II complex): ISO PMID:20060942
- Nucleolin (nucleolin multifunctional protein): ISO PMID:21893173; ISO PMID:25225127
- Paf1 (PAF1 component of Paf1/RNA polymerase II complex): ISO PMID:20060942
- Polr1a (RNA polymerase I subunit A): ISO PMID:21893173; ISO PMID:22365827
- Polr1b (RNA polymerase I subunit B): ISO PMID:21893173; ISO PMID:22365827
- Polr1c (RNA polymerase I and III subunit C): ISO PMID:21893173; ISO PMID:22365827
- Polr1d (RNA polymerase I and III subunit D): ISO PMID:21893173
- Polr1e (RNA polymerase I subunit E): ISO PMID:21893173; ISO PMID:22365827
- Polr1f (RNA polymerase I subunit F): ISO PMID:21893173; ISO PMID:22365827
- Polr1g (RNA polymerase I subunit G): ISO PMID:21893173; ISO PMID:22365827
- Polr1h (RNA polymerase I subunit H): ISO PMID:21893173; ISO PMID:22365827
- Polr2e (RNA polymerase II, I and III subunit E): ISO PMID:21893173; ISO PMID:22365827
- Polr2f (RNA polymerase II, I and III subunit F): ISO PMID:21893173; ISO PMID:22365827
- Polr2h (RNA polymerase II, I and III subunit H): ISO PMID:21893173
- Polr2k (RNA polymerase II, I and III subunit K): ISO PMID:21893173; ISO PMID:22365827
- Polr2l (RNA polymerase II, I and III subunit L): ISO PMID:21893173
- Rrn3: ISO PMID:21893173; ISO PMID:22960599
- Rtf1 (Rtf1, Paf1/RNA polymerase II complex component, homolog (S. cerevisiae)): ISO PMID:20060942
- Sirt1 (sirtuin 1): ISO PMID:24022641
- Sirt7 (sirtuin 7): ISO PMID:24022641
- Skic8 (SKI8 subunit of superkiller complex): ISO PMID:20060942
- Ssrp1 (structure specific recognition protein 1): ISO PMID:21454601
- Supt16h (SPT16 homolog, facilitates chromatin remodeling subunit): ISO PMID:21454601
- Supt4h1 (SPT4 homolog, DSIF elongation factor subunit): ISO PMID:21893173
- Supt5h (SPT5 homolog, DSIF elongation factor subunit): ISO PMID:21893173
- Taf12 (TATA-box binding protein associated factor 12): ISO PMID:21893173; ISO PMID:22960599
- Taf1a (TATA-box binding protein associated factor, RNA polymerase I subunit A): ISO PMID:21893173; ISO PMID:22960599
- Taf1b (TATA-box binding protein associated factor, RNA polymerase I subunit B): ISO PMID:21893173; ISO PMID:22960599
- Taf1c (TATA-box binding protein associated factor, RNA polymerase 1 subunit C): ISO PMID:21893173; ISO PMID:22960599
- Taf1d (TATA-box binding protein associated factor, RNA polymerase I subunit D): ISO PMID:21893173; ISO PMID:22960599
- Tbp (TATA box binding protein): ISO PMID:21893173; ISO PMID:22960599
- Ttf1 (transcription termination factor 1): ISO PMID:23092677
- Ubtf (upstream binding transcription factor): ISO PMID:21893173; ISO PMID:22960599

Pathway: RNA polymerase I transcription pathway
The series of events governing the synthesis of the large ribosomal RNA (rRNA) precursor in the nucleolus.
Identifier: PW:0000126
Parent terms: is a eukaryotic RNA polymerase transcription pathway
